Organism: Homo sapiens
Source: miEAA, miRTarBase mature

microRNAs (2):
- hsa-miR-328-3p
- hsa-miR-378a-3p

microRNA set: CEP164
